Organism: Saccharomyces cerevisiae S288C
Source: Gene Ontology annotations
Aspect: biological process
Evidence codes: IMP mutant phenotype

Genes annotated directly (3):
- FLO8 (pseudo): involved in, IMP PMID:10591965
- MSN1 (Msn1p): involved in, IMP PMID:8662191; IMP PMID:9987114
- MSS11 (Mss11p): involved in, IMP PMID:9342405; IMP PMID:9987114

GO term: positive regulation of starch catabolic process
Any process that activates or increases the frequency, rate or extent of starch catabolic process.
Identifier: GO:2000883
Synonyms: positive regulation of starch breakdown; positive regulation of starch catabolism; positive regulation of starch degradation
Parent terms: is a positive regulation of catabolic process; is a positive regulation of macromolecule metabolic process; is a positive regulation of carbohydrate metabolic process; is a regulation of starch catabolic process
Regulates: positively regulates starch catabolic process
